# regulation of development, heterochronic (GO:0040034)

Organism: Drosophila melanogaster
Source: FlyEnrichr library GO Biological Process 2018
Set type: genes annotated to a Gene Ontology biological process

Genes (12):
br, cas, EcR, Eip74EF, fog, ftz-f1, hb, Hr3, Ino80, Kr, Tsc1, usp
